Phenotype: endoplasmic reticulum morphology: abnormal (catechol)
Species: Saccharomyces cerevisiae S288C
Database: Saccharomyces Genome Database phenotype annotations
Parent terms: is a endoplasmic reticulum morphology: abnormal

Genes whose perturbation gives this phenotype (1):
- ERG6 (sterol 24-C-methyltransferase): null, classical genetics, large increase in the percentage of cells with abnormal ER in the null mutant treated with catechol  PMID:38450166
